VPS45 (Homo sapiens): relations recorded in MSigDB transcription factor motif sets

VPS45 has its expression controlled by AR; ELF2; FOXC1; MEF2A; NFE2L1; NHLH1; POU2F1; REPIN1; RUNX2; TFAP4; UBP1; VSX1.